Compound: TGX-221
Species: Homo sapiens
Database: DGIdb

Targets (6):
- BRAF (B-Raf proto-oncogene, serine/threonine kinase): JAX-CKB
- JAK2 (Janus kinase 2): JAX-CKB
- PIK3CA (phosphatidylinositol-4,5-bisphosphate 3-kinase catalytic subunit alpha): JAX-CKB
- PIK3CB (phosphatidylinositol-4,5-bisphosphate 3-kinase catalytic subunit beta): inhibitor; GuideToPharmacology
- PIK3CD (phosphatidylinositol-4,5-bisphosphate 3-kinase catalytic subunit delta): inhibitor; GuideToPharmacology
- PTEN (phosphatase and tensin homolog): JAX-CKB
